hereditary spastic paraplegia 5A
Rattus norvegicus, Alliance of Genome Resources disease annotations

A hereditary spastic paraplegia that is characterized by progressive muscle weakness and paraplegia and has material basis in mutation in the CYP7B1 gene on chromosome 8q12.

Identifier: DOID:0110810
Synonyms: autosomal recessive spastic paraplegia 5A; autosomal recessive spastic paraplegia type 5A; SPG5A
Parent terms: is a autosomal recessive disease; is a hereditary spastic paraplegia
Evidence codes: IEA electronic annotation

Associated genes (1):
- Cyp7b1 (cytochrome P450 family 7 subfamily B member 1): implicated via orthology, IEA based on CYP7B1 (Hsa)
